Organism: Xenopus laevis
Source: Gene Ontology annotations
Aspect: molecular function
Evidence codes: IEA electronic annotation

Genes annotated directly (1):
- abl1.S (ABL proto-oncogene 1, non-receptor tyrosine kinase S homeolog): enables, IEA

GO term: neuropilin binding
Binding to a member of the neuropilin family.
Identifier: GO:0038191
Synonyms: neuropilin-binding; Nrp binding
Parent terms: is a signaling receptor binding
